# PMC4060771-170289.f1.pdf-415-FOXP1 FOXP1

Organism: Homo sapiens
Source: Enrichr library Rummagene transcription factors
Set type: gene sets mined from supplementary tables of open-access papers
Resource: https://rummagene.com/

Genes (51):
- EXPH5 (exophilin 5)
- GPA33 (glycoprotein A33)
- RNASE4 (ribonuclease A family member 4)
- SMCHD1 (structural maintenance of chromosomes flexible hinge domain containing 1)
- TPT1 (tumor protein, translationally-controlled 1)
- VWF (von Willebrand factor)
- TPT1P8 (TPT1 pseudogene 8)
- SDCBP2 (syndecan binding protein 2)
- ZSWIM6 (zinc finger SWIM-type containing 6)
- CPEB3 (cytoplasmic polyadenylation element binding protein 3)
- FGD4 (FYVE, RhoGEF and PH domain containing 4)
- CPA3 (carboxypeptidase A3)
- SUPT20H (SPT20 homolog, SAGA complex component)
- CEP70 (centrosomal protein 70)
- VSIR (V-set immunoregulatory receptor)
- CASD1 (CAS1 domain sialic acid O acetyltransferase 1)
- CCL2 (C-C motif chemokine ligand 2)
- BEST2 (bestrophin 2)
- TNFRSF10D (TNF receptor superfamily member 10d)
- GPATCH2 (G-patch domain containing 2)
- PCLO (piccolo presynaptic cytomatrix protein)
- CWF19L2 (CWF19 like cell cycle control factor 2)
- SULT1A1 (sulfotransferase family 1A member 1)
- MON2 (MON2 regulator of endosome-to-Golgi trafficking)
- PPP2R3A (protein phosphatase 2 regulatory subunit B''alpha)
- EPB41L4B (erythrocyte membrane protein band 4.1 like 4B)
- HSD11B2 (hydroxysteroid 11-beta dehydrogenase 2)
- NEDD4L (NEDD4 like E3 ubiquitin protein ligase)
- SULT1A3 (sulfotransferase family 1A member 3)
- PGAP4 (post-GPI attachment to proteins GalNAc transferase 4)
- NAPEPLD (N-acyl phosphatidylethanolamine phospholipase D)
- TNFRSF10B (TNF receptor superfamily member 10b)
- PLCD1 (phospholipase C delta 1)
- TLE1 (TLE family member 1, transcriptional corepressor)
- SULT1A4 (sulfotransferase family 1A member 4)
- PALLD (palladin, cytoskeletal associated protein)
- SULT1A2 (sulfotransferase family 1A member 2)
- SGSM3 (small G protein signaling modulator 3)
- NHSL1 (NHS like 1)
- CCDC112 (coiled-coil domain containing 112)
- FUBP1 (far upstream element binding protein 1)
- TNFRSF10C (TNF receptor superfamily member 10c)
- TRUB1 (TruB pseudouridine synthase family member 1)
- LYST (lysosomal trafficking regulator)
- TNFRSF10A (TNF receptor superfamily member 10a)
- PIGN (phosphatidylinositol glycan anchor biosynthesis class N)
- ETFDH (electron transfer flavoprotein dehydrogenase)
- HSBP1L1 (heat shock factor binding protein 1 like 1)
- ABCC3 (ATP binding cassette subfamily C member 3)
- RBM25 (RNA binding motif protein 25)
- SPON1 (spondin 1)

Study: PMC4060771
